ZNF14 (zinc finger protein 14)
Homo sapiens, ChEA3 tissue library, adipose

Content: genes co-expressed with the factor in samples of this tissue

Co-expressed genes (300):
UBE2HP1, RBBP4P1, RAG1, TMC1, RP11-608O8.2, SHLD2P2, KRT8P15, GLRX3P2, RP11-134E15.2, CTC-329H14.1, CALM2P2, RP5-837J1.1, RP11-288G3.3, ENPP7P9, TOX4P1, AC012512.1, ABHD17AP4, EPHA1, RSU1P1, RP11-889L3.1, SP6, RP11-490H24.5, OTOGL, RAC1P2, NXF3,
KCTD6, MOV10L1, TSSK6, WFDC11, RP11-212P7.1, UBE2Q2P16, SNHG33, TCAP, CTSV, DNAJB5P1, AC004980.7, PDZK1IP1, ESYT3, MED23, CATSPERH, R3HCC1L, BSN, TTC13, SPATA31C1, RP11-411B6.6, RP11-468E2.2, NLRP12, FAM86B3P, MROH8, ZNF551,
C2orf42, ZNF689, GCNT2, ACTR5, BCS1L, ZNF653, RP11-69H7.2, ZNF77, ZNF202, GRK4, FAM229B, LSM5, BLOC1S5, CGAS, POLB, CST7, SUPT16HP1, GLUD2, TMEM216, UIMC1, DNAAF10, DUSP28, FTH1P2, ZNF845, ZNF324,
SPDYE6, L3MBTL3, ZNF28, RWDD2A, ANKRD42, PHAF1, ZNF432, CLK3, TRAPPC8, RALGPS1, DGCR5, SRRD, SLC35D4, COQ7, CTD-3092A11.1, MANSC1, ZNF391, HEMGN, PARP11, FAM220A, CHD7, FKBP9P1, IP6K1, ZNF813, RINT1,
DDI2, TMEM130, FZD3, MUTYH, CDKN2AIP, WDR35, GALNT11, ZNF234, HSD3BP5, PLA2G4E, TMC2, ARHGAP18, CUL3, TRPC1, ARHGAP11B, NEU3, DNAJB12, ACTR8, AMIGO1, ZNF438, NDC80, STXBP3, SIRPB2, ATP7A, NPIPA7,
MITD1, PM20D2, GPN2, SYT2, DIPK2A, GUSBP1, INTS6L, TAF11, PLCL2, ZNF585A, ZNF654, TTC4, DNM1P46, TINF2, TBC1D20, SOS2, GTF2H5, SLC9B2, TLR4, HES4, NBPF12, ANKRD44, ZNF226, TBC1D31, PAQR5,
PALM2AKAP2, UTP14A, NAA35, MRPS31P5, RP11-111M22.2, HNRNPLL, BRD7, VPS54, NEDD4L, STARD5, SCHIP1, ARSK, CCN3, LAT, COPS2, DNAJB6, ABHD11, RP11-226E21.4, FAM199X, CCDC146, SMIM10L1, PHF6, MACO1, DISC1, ITGA2B,
IHO1, VRK2, STAMBP, BYSL, MRPL3, NT5C3A, SLC49A4, ZNF252P, HOXB4, MNAT1, NR3C2, LIMD1, H2AC25, CMAS, ATP11B, VPS37C, CPOX, TERF1, CRLF3, SLC10A5, SANBR, LMBR1, GID4, TLR3, ZNF248,
TXNDC16, SPAG17, HOXA3, SLC7A4, RFLNB, TRAPPC2, SUDS3, FLVCR1, USP15, GATA2, DIMT1, AKIP1, GPATCH11, CRTC3, CEP295, HOXD8, PHLPP2, VTI1A, DNAJC18, AGGF1, C2orf68, INTS5, DOCK5, PCDH19, UTP3,
SNAPC2, CD38, ZNF721, ZNF507, NSUN4, RFX7, FER, CCDC93, CPEB2, RBMXL1, UNK, CD300A, HERC4, SMCHD1, DUSP7, SLITRK2, CSNK1G3, MRPL21, ZNF646, RAD51D, MID1, EXOC2, PHTF2, AHI1, MLH1,
FNTB, MMGT1, NHSL1, SPART, TTPAL, L3HYPDH, ING1, PIK3R4, KNOP1, DPM1, ZNF8, FAM13B, KMT5A, BRD8, NBAS, MRRF, PCBP3, HSPA4L, DPY19L4, ZXDC, VBP1, CNTRL, LTN1, DEDD, CAPN7,
ATL2, ST8SIA1, DPP9, MAP3K1, CNDP1, LMTK2, DPH3, PACSIN2, FGD6, H2BC26, STK3, PDS5B, SLC33A1, KCTD2, SMC5, TIMM10B, RANBP10, CRYL1, ZNF528, MAPK7, TANC2, DNAJB14, COG8, RBSN, LSM7
